# GO0015824 proline transport

Organism: Mus musculus
Source: miEAA, miRWalk GO mature

microRNAs (7):
mmu-miR-15a-5p, mmu-miR-26a-5p, mmu-miR-297a-5p, mmu-miR-17-5p, mmu-miR-19b-3p, mmu-miR-30e-5p, mmu-miR-136-5p
